GO term: clustering of voltage-gated sodium channels
Species: Danio rerio
Database: Gene Ontology annotations
Description: The process in which voltage-gated sodium channels become localized together in high densities. In animals, nodes of Ranvier differ dramatically from internodal axonal regions in very high densities of voltage-dependent sodium (Nav) channels responsible for the rapid, inward ionic currents that produce membrane depolarization.
Identifier: GO:0045162
Synonyms: clustering of voltage gated sodium channels; clustering of voltage-dependent sodium channels; Nav channel clustering; voltage-gated sodium channel clustering
Parent terms: is a neuronal ion channel clustering
Aspect: biological process
Evidence codes: IEA electronic annotation; IMP mutant phenotype

Genes annotated directly (4):
- ndrg4 (NDRG family member 4): acts upstream of or within, IMP PMID:27902705
- nsfa (N-ethylmaleimide-sensitive factor a): acts upstream of or within, IMP PMID:16581508
- sclt1 (sodium channel and clathrin linker 1): involved in, IEA
- snap25b (synaptosome associated protein 25b): acts upstream of or within, IMP PMID:27902705
